# ovary epithelial cancer

Organism: Danio rerio
Source: Alliance of Genome Resources disease annotations
Evidence codes: IEA electronic annotation

An ovarian cancer that is derives from ovarian surface epithelium.

Associated genes (30):
- akap6 (A-kinase anchoring protein 6): implicated via orthology, IEA based on AKAP6 (Hsa)
- aspm (assembly factor for spindle microtubules): marker via orthology, IEA based on ASPM (Hsa)
- aurka (aurora kinase A): marker via orthology, IEA based on AURKA (Hsa)
- brd7 (bromodomain containing 7): marker via orthology, IEA based on BRD7 (Hsa)
- cap1 (cyclase associated actin cytoskeleton regulatory protein 1): implicated via orthology, IEA based on SRV2 (Sce)
- cap2 (cyclase associated actin cytoskeleton regulatory protein 2): implicated via orthology, IEA based on SRV2 (Sce)
- ccnb1 (cyclin B1): marker via orthology, IEA based on CCNB1 (Hsa)
- ccng1 (cyclin G1): marker via orthology, IEA based on CCNG1 (Hsa)
- ccr11.1 (chemokine (C-C motif) receptor 11.1): implicated via orthology, IEA based on CCR3 (Hsa)
- daxx (death domain associated protein): implicated via orthology, IEA based on DAXX (Hsa)
- ercc1 (ERCC excision repair 1, endonuclease non-catalytic subunit): implicated via orthology, IEA based on ERCC1 (Hsa)
- ercc2 (ERCC excision repair 2, TFIIH core complex helicase subunit): implicated via orthology, IEA based on ERCC2 (Hsa)
- fubp1 (far upstream element binding protein 1): marker via orthology, IEA based on FUBP1 (Hsa)
- gstm.1 (glutathione S-transferase mu, tandem duplicate 1): implicated via orthology, IEA based on GSTM1 (Hsa)
- gstm.2 (glutathione S-transferase mu tandem duplicate 2): implicated via orthology, IEA based on GSTM1 (Hsa)
- gstt1a (glutathione S-transferase theta 1a): implicated via orthology, IEA based on GSTT1 (Hsa)
- gstt1b (glutathione S-transferase theta 1b): implicated via orthology, IEA based on GSTT1 (Hsa)
- kif1b (kinesin family member 1B): implicated via orthology, IEA based on KIF1B (Hsa)
- nme2b.1 (NME/NM23 nucleoside diphosphate kinase 2b, tandem duplicate 1): implicated via orthology, IEA based on NME1 (Hsa)
- opcml (opioid binding protein/cell adhesion molecule-like): marker via orthology, IEA based on NTM (Hsa)
- plk1 (polo-like kinase 1 (Drosophila)): marker via orthology, IEA based on PLK1 (Hsa)
- plk3 (polo-like kinase 3 (Drosophila)): marker via orthology, IEA based on PLK3 (Hsa)
- ptges (prostaglandin E synthase): marker via orthology, IEA based on PTGES (Hsa)
- rad51 (RAD51 recombinase): implicated via orthology, IEA based on RAD51 (Hsa)
- runx3 (RUNX family transcription factor 3): marker via orthology, IEA based on RUNX3 (Hsa)
- si:cabz01093077.1 (si:cabz01093077.1): implicated via orthology, IEA based on CCR3 (Hsa)
- sparc (secreted protein, acidic, cysteine-rich (osteonectin)): marker via orthology, IEA based on SPARC (Hsa)
- srsf3a (serine and arginine rich splicing factor 3a): marker via orthology, IEA based on SRSF3 (Hsa)
- srsf3b (serine and arginine rich splicing factor 3b): marker via orthology, IEA based on SRSF3 (Hsa)
- tab2 (TGF-beta activated kinase 1 (MAP3K7) binding protein 2): implicated via orthology, IEA based on TAB2 (Hsa)

Further genes annotated to more specific terms (79):
akt2, amh, arhgef10la, arhgef10lb, arid1aa, arid1ab, bmp7a, bmp7b, bsg, cabin1, camk2n1a, camk2n1b, camk2n2a, casp6a, casp6b.1, casp6b.2, cav1, ccnd1, ccnd3, ccne1, ccr2, cd44a, cd44b, cyp24a1, dusp1,
edn1, ehf, hdac3, hrasa, hrasb, il13, kiss1, l1cama, l1camb, letmd1, map2k1, map2k4a, map2k4b, map2k6, mmp13a.1, mmp13b, mt-cyb, mtus1a, mtus1b, ncam1a, ncam1b, ncoa4, nme2a, nme2b.2, nras,
pak1, prkcaa, prkcab, prkci, prkcz, ptena, ptenb, ptk2aa, ptk2ab, rhoaa, rhoab, rhoac, rhoca, rhocb, six1a, six1b, smad2, socs1a, socs1b, socs2, stk11, timp4.1, timp4.2, timp4.3, tp53,
vegfd, wt1a, wt1b, zgc:55558

Identifier: DOID:2152
Synonyms: epithelial tumor of ovary; malignant epithelial tumor of ovary; ovarian epithelial cancer; ovarian surface epithelial-stromal tumor
Parent terms: is a ovarian cancer; is a carcinoma; is a Glandular and Epithelial Neoplasms
Child terms with annotated genes: malignant ovarian surface epithelial-stromal neoplasm (80); ovarian endometrial cancer (2); Krukenberg carcinoma (2)
